Organism: Homo sapiens
Source: ChEA3 tissue library, other lower GI
Content: genes co-expressed with the factor in samples of this tissue

Co-expressed genes (300):
FOXA1, CHGA, FEV, FOXF2, GPR119, GPR142, CEBPA, PITX1, PAX4, NECTIN1, FGFR3, CRYBA2, C2orf72, IGLON5, NCAM1, FOXP4, COL2A1, NEURL1, PADI2, TSPAN7, ANKRD63, RP11-350D17.3, NRARP, RPL7P3, LCN9,
ARHGEF10L, JPH2, FRZB, ARID3A, CHGB, ERBB2, SSXP10, FOXO6, GDNF, WSCD2, SCN4B, CTB-60B18.23, KANK4, RAP1BP1, LRP5, CASR, CFL1P4, TCF21, BTBD17, RFLNA, EFNA2, MSNP1, ISX, AC009014.3, PLEKHA6,
ITM2C, DHRS7C, NEUROG3, ZFPM1, PITX2, NUTM2F, AC005014.5, CHCHD3P1, SYT13, GRIK5, HNRNPA3P16, GNAI2P1, SSTR5, FZD7, MNX1, FNDC1, GATA6, RP11-524L6.2, TUBB8P6, VSTM2A, CLIC1P1, PKMP2, SNRPGP8, RP11-261B23.1, CDX2,
CACNA2D2, NKX2-3, PLPPR3, PRR13P4, BAHCC1, LRATD1, GDF10, GPR148, TMEM238, FOXA3, C1QL1, GRIK4, CHST13, HEPACAM2, FGFR4, NEO1, IGSF3, RP1-161N10.1, PABPC1P10, IGDCC4, NTN3, PTPRF, NTN1, RP11-481K9.4, HNF4A,
PPP1R1A, RP11-615I2.3, THRA, AC009502.1, EPPK1, PYY, DYNLL1P3, CAMK2N1, ANGPTL6, IGSF9B, EFNB1, GCG, LA16C-3G11.7, PLEKHG6, GYG2, EPHB2, SOX9, LLPAC-136A2.1, AMH, PRDM11, STARD10, PPP1R12B, MAB21L2, HLA-DRB8, TNRC18,
NEURL1B, HEPH, KCNH2, PKD1P5, SORCS2, CELF3, VSTM2B, WASF4P, NHSL1, CLIC6, ST14, PGAM1P2, C1QL2, NEUROD1, AP000593.5, ADGRB2, VSTM2L, SCGN, CNNM4, PLXNA2, WIF1, GPC3, CDC42EP5, B3GNT3, PIK3C2B,
PRXL2B, SLC39A5, ALDH1B1, ZFTA, WNK2, GATA5, EMILIN1, TUBB4BP7, TACR2, CAMSAP3, ACVR1B, RP11-451J24.1, SLC6A7, FZD8, AMN, RP11-467N20.7, PLAGL2, DUSP16, NOL4L, H1-10, NELL1, RP11-434H6.2, ERBB3, HNF1A, SSTR3,
PRDM16, COL4A6, HTRA3, RP11-555H23.1, ABCB10P4, RP11-286H14.4, TRPC7, CTA-714B7.4, CMIP, CDHR5, TMEM164, RP11-77P16.1, CCKBR, ITLN1, TRIL, MMP15, GFRA3, RP11-815J4.5, COLEC12, SPNS2, ZNF219, AKAP1, SCT, ABR, UCN3,
CAP1P2, RP11-144G6.13, RSPO2, SPEG, NYNRIN, MUC2, F7, RXRA, TLE3, NPY4R2, GALNT8, REG4, KLK15, GNG8, MYORG, SLITRK1, RAB1C, SIPA1L3, MN1, HSPB7, CYP4F27P, SDC4P, RP11-396C23.3, NYAP1, DPP3P1,
ESPN, SLC9A3, ZNRF2P1, SLC25A5P8, SORBS1, IL11RA, RP11-76H14.5, MYH14, MTMR11, SAR1AP1, FBRSL1, IL22RA1, HNRNPA1P18, USH1C, RP11-759L5.2, PFN1P11, DUSP26, HS6ST1P1, SLC25A5P4, ASB2, FLT1P1, BTF3P9, ATP9A, C1DP2, PES1P2,
EEF1A1P15, ALDH18A1, ATP5MC2P1, MYO1D, WDR82P2, VDAC1P10, SCG2, LMX1A, RAVER1, RP13-395E19.2, FCF1P4, DOK4, PHF2P2, FOXF1, HMGCS2, RP11-80H5.5, CNTN2, BCAS1, SLITRK3, RHBDF1P1, RP11-147K6.2, DACT1, OLA1P1, PGM1, FTH1P5,
FOXD2, PRAG1, FXYD6P1, TSPAN18, THRB, TINAGL1, RXFP4, FHL1, RP11-241F15.9, MISP, NHSL3, COL16A1, PPY, ENTR1P2, RAP1GAP, SYNPO, ACSS1, PPIAP22, SLC22A23, NFIX, LGALS4, LMTK1, TSPAN3, ITGA9, AC007325.2

Transcription factor: INSM1 (INSM transcriptional repressor 1)
